# rectum submucosa

Organism: Mus musculus
Source: Alliance of Genome Resources curated wild-type expression
Aspect: anatomical structure

Genes expressed here (1):
- Dcn (decorin): (TS24, RNA in situ) PMID:7961765

Identifier: EMAPA:27083
Parent terms: part of rectum
